Organism: Schizosaccharomyces pombe
Source: PomBase single-locus phenotype annotations

Genes whose perturbation gives this phenotype (1):
- cuf1 (Cu-sensing transcription factor Cuf1): cuf1-NESmut2 (amino_acid_mutation, Not assayed or wild type, transcript expression level) PMID:17384198; cuf1-NESmut1 (amino_acid_mutation, Not assayed or wild type, transcript expression level) PMID:17384198; cuf1-M6 (amino_acid_mutation, Not assayed or wild type, transcript expression level) PMID:17384198

Phenotype: increased RNA level during cellular response to copper ion
A cell phenotype observed in the vegetative growth phase of the life cycle in which the amount of RNA measured in a cell during a cellular response to copper ions is higher than normal. Total RNA or a specific RNA may be affected.
Identifier: FYPO:0004647
Synonyms: increased RNA level during cellular response to copper; increased RNA level during cellular response to copper ion during vegetative growth; increased transcript level during cellular response to copper ion
Parent terms: is a increased RNA level during vegetative growth
